Organism: Bos taurus
Source: Gene Ontology annotations
Aspect: biological process
Evidence codes: IEA electronic annotation; ISS sequence or structural similarity

Genes annotated directly (4):
- CYRIB (CYFIP related Rac1 interactor B): involved in, ISS
- FZD5 (frizzled class receptor 5): involved in, IEA
- NR1I2 (nuclear receptor subfamily 1 group I member 2): involved in, IEA
- WNT5A (Wnt family member 5A): involved in, IEA

Further genes annotated to more specific terms (83):
MTDH, ZFP36, CXCL9, TRIM41, IL1B, SHPK, CASP7, TNFRSF1A, CCR5, CD200, NFKBIZ, IRAK4, TLR2, PLCG2, ANKRD1, NFKBIL1, CX3CR1, SCARB1, CTR9, LBP, SBNO2, LDOC1, NOD2, PF4, MEF2C,
CACTIN, IRF5, BPI, ZC3H12A, NFKB1, F1MPZ4, ACOD1, PAF1, IL18, TNIP1, NR1H3, CXCL5, NR1H4, CCL27, GSK3B, LY96, PYCARD, TNIP2, MIR431, IL37, NUGGC, LOC514978, TLR6, IL36G, TNFAIP3,
TRAF6, IL1A, RELA, DAB2IP, IRAK1, TLR10, IL36RN, HMGB2, PPBP, XBP1, CD6, CXCL8, MIR433, PLSCR4, CD180, TICAM2, JAK2, IL10, TICAM1, MIR342, CHMP5, PTAFR, IRAK2, CXCL10, TLR4,
MIR224, VIM, RHOA, CD36, MMP8, PABPN1, CD14, IRAK3

GO term: cellular response to molecule of bacterial origin
Any process that results in a change in state or activity of a cell (in terms of movement, secretion, enzyme production, gene expression, etc.) as a result of a stimulus by molecules of bacterial origin such as peptides derived from bacterial flagellin.
Identifier: GO:0071219
Synonyms: cellular response to bacteria associated molecule; cellular response to bacterial associated molecule; cellular response to bacterium associated molecule
Parent terms: is a response to molecule of bacterial origin; is a cellular response to biotic stimulus
Child terms with annotated genes: cellular response to bacterial lipoprotein (5); cellular response to lipopolysaccharide (80); cellular response to lipoteichoic acid (1); cellular response to peptidoglycan (2)
